Organism: Canis lupus familiaris
Source: Gene Ontology annotations
Aspect: biological process
Evidence codes: IBA biological aspect of ancestor; IEA electronic annotation; ISS sequence or structural similarity

Genes annotated directly (4):
- RAP1A (RAP1A, member of RAS oncogene family): involved in, IEA
- RAPGEF2 (Rap guanine nucleotide exchange factor 2): involved in, ISS
- ROCK1 (Rho associated coiled-coil containing protein kinase 1): involved in, IBA; IEA
- ROCK2 (Rho associated coiled-coil containing protein kinase 2): involved in, IEA

Further genes annotated to more specific terms (132):
ABL1, ACE, ACE2, AGT, ARHGAP33, ARHGAP4, ARHGEF15, BDNF, CAMSAP3, CAPN2, CAV1, CBLN1, CCDC141, CLDN5, CLSTN2, CLSTN3, CNTNAP2, COL16A1, CORO1C, CPEB3, CRB3, CTNNB1, CUL5, CUX2, DAPK3,
DLC1, DMTN, DOCK10, DSG3, DUSP3, EIF4G1, EPHA2, EPHA7, EPHB1, EPHB2, EPHB3, FAM107A, FERMT2, FLOT1, FZD1, GDF2, GHRL, GNA13, GPC4, GPM6B, GREM1, GRID2, ICAM5, IKBKB, IL1B,
IL1RAP, IL1RAPL1, IL1RAPL2, IQSEC2, IRX3, ITGB1BP1, LDB1, LHFPL4, LIMCH1, LIN7A, LIN7B, LIN7C, LOC479600, LRFN4, LRFN5, LRP4, LRRC4B, LRRTM3, LRTM2, MACF1, MAP1B, MDGA1, MYCBP2, MYOC, NAE1,
NECTIN3, NEDD8, NEURL1, NLGN1, NPHP4, NTN1, NTNG2, OGT, OPCML, OSBPL3, PHLDB2, PPP1R9B, PRICKLE1, PRKACA, PRKCH, PTEN, PTK2B, PTPN13, PTPRJ, PTPRS, RAB17, RAC1, RAC3, RAP2A, RCC2,
RHOD, RHOG, RNF7, RTN4, S1PR2, SEMA4A, SEMA4C, SETD5, SLITRK1, SLITRK2, SLITRK3, SLITRK4, SLITRK5, SLITRK6, SNAI1, SNAI2, SNCA, SRGAP1, SRGAP2, SRGAP3, SRPX2, SYNDIG1, TBX5, THY1, TNF,
TSC1, UBE2M, VCL, VEGFA, VSTM5, WNT3A, WNT5A

GO term: regulation of cell junction assembly
Any process that modulates the frequency, rate or extent of cell junction assembly.
Identifier: GO:1901888
Parent terms: is a regulation of cellular component biogenesis; is a regulation of cellular component organization
Regulates: regulates cell junction assembly
Child terms with annotated genes: regulation of synapse assembly (81); regulation of cell-substrate junction assembly (30); negative regulation of cell junction assembly (19); positive regulation of cell junction assembly (45); regulation of gap junction assembly (8); regulation of bicellular tight junction assembly (12)
